# hsa-miR-1268a

Organism: Homo sapiens
Source: Harmonizome dataset MiRTarBase microRNA Targets
Set type: microRNA
Association: target gene-microRNA associations from low-throughput or high-throughput microRNA targeting studies
Measurement: association by data aggregation

microRNA 1268a. microRNAs (miRNAs) are short (20-24 nt) non-coding RNAs that are involved in post-transcriptional regulation of gene expression in multicellular organisms by affecting both the stability and translation of mRNAs. miRNAs are transcribed by RNA polymerase II as part of capped and polyadenylated primary transcripts (pri-miRNAs) that can be either protein-coding or non-coding. The primary transcript is cleaved by the Drosha ribonuclease III enzyme to produce an approximately 70-nt stem-loop precursor miRNA (pre-miRNA), which is further cleaved by the cytoplasmic Dicer ribonuclease to generate the mature miRNA and antisense miRNA star (miRNA*) products. The mature miRNA is incorporated into a RNA-induced silencing complex (RISC), which recognizes target mRNAs through imperfect base pairing with the miRNA and most commonly results in translational inhibition or destabilization of the target mRNA. The RefSeq represents the predicted microRNA stem-loop. [provided by RefSeq, Sep 2009] (NCBI Entrez Gene Database, 100302233)

Genes (2):
FASN, POLR2I

Link: http://mirtarbase.mbc.nctu.edu.tw/php/detail.php?mirtid=MIRT035845
